cyclophosphamide pharmacodynamics pathway
Homo sapiens, Rat Genome Database Pathway Ontology annotations

The pathway of cyclophosphamide-target interaction and of the biochemical or physiological responses to drug. The alkylating drug is used for the treatment of several cancer types but its toxicity can have severe adverse effects. Genetic variations can cause differences in the response of the organism to the drug.

Identifier: PW:0002109
Parent terms: is a cyclophosphamide drug pathway
Evidence codes: EXP inferred from experiment

Genes annotated directly: EXP from SMPDB (9):
- CYP2B6 (cytochrome P450 family 2 subfamily B member 6)
- CYP3A4 (cytochrome P450 family 3 subfamily A member 4)
- ALDH1A1 (aldehyde dehydrogenase 1 family member A1)
- GSTM1 (glutathione S-transferase mu 1)
- CYP2A6 (cytochrome P450 family 2 subfamily A member 6)
- CYP2C9 (cytochrome P450 family 2 subfamily C member 9)
- CYP2C19 (cytochrome P450 family 2 subfamily C member 19)
- ALDH3A1 (aldehyde dehydrogenase 3 family member A1)
- CYP2C8 (cytochrome P450 family 2 subfamily C member 8)
